PMC3003974__F3
Homo sapiens, Harmonizome dataset PFOCR Pathway Figure Associations 2024

Protein interaction network of highly connected proteins associated with the cardiorenal syndrome (Pathway Figure Optical Character Recognition, )

Study: PMC3003974
Link: https://pfocr.wikipathways.org/figures/PMC3003974__F3.html
Set type: pathway
Association: protein-pathway associations extracted from figures in published literature
Measurement: association by literature curation

Genes (24):
NOX1, INS, FOS, EPHB2, AGT, PPARG, PIK3CD, CYBA, NCF2, PRKCE, EDNRB, RELA, IL6ST, MAPK14, EGF, CEBPB, ATR, ACE2, NCF4, EDNRA, PIK3CB, SRC, EGFR, PIK3CG
